Organism: Rattus norvegicus
Source: Reactome, Enrichment Map gene sets
Note: members projected from human orthologs

Genes (84):
Abi1, Abi2, Abr, Ankle2, Arhgap1, Arhgap17, Arhgap21, Arhgap26, Arhgap32, Arhgap35, Arhgap42, Arhgdia, Armcx3, Baiap2l1, Bcr, Brk1, Cav1, Cdc42, Cdc42ep1, Cdc42ep4, Cyba, Cybb, Cyfip1, Def6, Depdc1b,
Diaph3, Dock10, Dock2, Dock3, Dock4, Dsg2, Emd, Epha2, Esyt1, Garre1, Git1, Git2, Iqgap1, Itgb1, Lamtor1, Lbr, Lman1, Mcam, Mcf2, Mpp7, Mtx1, Ncf1, Ncf2, Ncf4, Nckap1,
Nckap1l, Nhs, Ophn1, Pak1, Pak2, Pak4, Pgrmc2, Pik3ca, Pik3r1, Pik3r2, Pik3r3, Pld2, Prex1, Rab7a, Rac2, Racgap1, Rbm39, Samm50, Slitrk5, Stbd1, Swap70, Syde1, Taok3, Tfrc, Tiam1,
Trio, Vamp3, Vangl1, Vapb, Vav1, Vav2, Vav3, Vrk2, Wasf2

Pathway: RAC2 GTPase cycle
Identifier: R-RNO-9013404.1
